Organism: Xenopus laevis
Source: Gene Ontology annotations
Aspect: molecular function
Evidence codes: IEA electronic annotation

Genes annotated directly (2):
- ddo.L: enables, IEA
- dao.L: enables, IEA

GO term: D-amino-acid oxidase activity
Catalysis of the reaction: a D-alpha-amino acid + H2O + O2 = a 2-oxocarboxylate + H2O2 + NH4+.
Identifier: GO:0003884
Parent terms: is a primary methylamine oxidase activity
Child terms with annotated genes: D-aspartate oxidase activity (1)
